interphase microtubule organizing center
Rattus norvegicus, Gene Ontology annotations

A microtubule organizing center found in interphase cells, which organize a longitudinal array of three to five MT bundles from the nuclear envelope during interphase. Each MT bundle is composed of two to seven MTs arranged in an antiparallel configuration, with the dynamic MT plus ends extending toward the cell tips and stable minus ends near the nucleus.

Identifier: GO:0031021
Synonyms: iMTOC; interphase microtubule organising center; interphase MTOC
Parent terms: is a microtubule organizing center
Aspect: cellular component
Evidence codes: IBA biological aspect of ancestor; IEA electronic annotation; ISO sequence orthology; ISS sequence or structural similarity

Genes annotated directly (5):
- Nlrp3 (NLR family, pyrin domain containing 3): located in, ISS; IEA; ISO
- Dynlt2b (dynein light chain Tctex-type 2B): located in, ISO
- Dync2i1 (dynein 2 intermediate chain 1): located in, ISO
- Mzt1 (mitotic spindle organizing protein 1): is active in, IBA
- Birc5 (baculoviral IAP repeat-containing 5): located in, ISS; ISO
